Organism: Xenopus laevis
Source: Gene Ontology annotations
Aspect: biological process
Evidence codes: ISS sequence or structural similarity

Genes annotated directly (1):
- slc44a4.L (solute carrier family 44 member 4 L homeolog): acts upstream of or within, ISS

GO term: otolith formation
The process that gives rise to an otolith. This process pertains to the initial formation of a structure from unspecified parts.
Identifier: GO:0032475
Parent terms: is a anatomical structure formation involved in morphogenesis; part of otolith morphogenesis
